NR1H2 (nuclear receptor subfamily 1 group H member 2)
Homo sapiens, RegNetwork

Targets (23):
NCOR2, ABCA1, NCOA6, RXRA, NR1H2, RARA, UBE2I, MED1, RXRG, NR0B2, SIRT1, VDR, TMEM161A, NRIP1, ZXDC, FOXO3, NCOA3, RXRB, ABCG1, NCOR1, MDFI, ING3, ABCG4
